Organism: Caenorhabditis elegans
Source: Alliance of Genome Resources disease annotations
Evidence codes: IEA electronic annotation

Associated genes (1):
- slc-25A21 (Mitochondrial 2-oxodicarboxylate carrier): implicated via orthology, IEA based on SLC25A21 (Hsa)

Disease: mitochondrial DNA depletion syndrome 18
A mitochondrial DNA depletion syndrome characterized by early onset progressive weakness, atrophy of the distal limb muscles, and multiple mitochondrial oxidative phosphorylation deficiencies that has material basis in homozygous mutation in the SLC25A21 gene on chromosome 14q11.3.
Identifier: DOID:0070449
Synonyms: MTDPS18; SLC25A21-RELATED CONDITION
Parent terms: is a autosomal recessive disease; is a mitochondrial DNA depletion syndrome
